ribonucleoside monophosphate biosynthetic process
Macaca mulatta, Gene Ontology annotations

The chemical reactions and pathways resulting in the formation of a ribonucleoside monophosphate, a compound consisting of a nucleobase linked to a ribose sugar esterified with phosphate on the sugar.

Identifier: GO:0009156
Synonyms: ribonucleoside monophosphate anabolism; ribonucleoside monophosphate biosynthesis; ribonucleoside monophosphate formation; ribonucleoside monophosphate synthesis
Parent terms: is a nucleoside monophosphate biosynthetic process
Child terms with annotated genes: purine ribonucleoside monophosphate biosynthetic process (22); pyrimidine ribonucleoside monophosphate biosynthetic process (9); FMN biosynthetic process (1)
Aspect: biological process
Evidence codes: IEA electronic annotation

Genes annotated directly (3):
- PRPS1 (phosphoribosyl pyrophosphate synthetase 1): involved in, IEA
- PRPS2 (phosphoribosyl pyrophosphate synthetase 2): involved in, IEA
- PRPS1L1 (phosphoribosyl pyrophosphate synthetase 1 like 1): involved in, IEA

Further genes annotated to more specific terms (32):
ADA, LOC698764, UPP1, ATIC, NUDT2, PPAT, ADK, CAD, UCKL1, GART, CDA, UMPS, A0A5F7ZRZ3, IMPDH1, ADSS1, HP, PFAS, PAICS, AMPD2, IMPDH2, UCK2, ADSS2, AMPD1, DHODH, UCK1,
GMPS, ADSL, APRT, PRTFDC1, AMPD3, RFK, HPRT1
